purine nucleotide transmembrane transporter activity
Homo sapiens, Gene Ontology annotations

Enables the transfer of a purine nucleotide, any compound consisting of a purine nucleoside esterified with (ortho)phosphate, from one side of a membrane to the other.

Identifier: GO:0015216
Parent terms: is a nucleotide transmembrane transporter activity
Child terms with annotated genes: adenine nucleotide transmembrane transporter activity (23); guanine nucleotide transmembrane transporter activity (7); purine ribonucleotide transmembrane transporter activity (22); purine nucleotide uniporter activity (1)
Aspect: molecular function
Evidence codes: IBA biological aspect of ancestor; IDA direct assay; IMP mutant phenotype

Genes annotated directly (3):
- ABCC11 (ATP binding cassette subfamily C member 11): enables, IDA PMID:12764137; IDA PMID:15537867; IBA
- ABCC4 (ATP binding cassette subfamily C member 4 (PEL blood group)): enables, IMP (occurs in choroid plexus epithelial cell) PMID:25986174
- ABCC5 (ATP binding cassette subfamily C member 5): enables, IDA (occurs in basal plasma membrane; occurs in epithelial cell; has input mercaptopurine; part of xenobiotic transport) PMID:10840050

Further genes annotated to more specific terms (23):
- SLC35B1 (solute carrier family 35 member B1)
- SLC25A53 (solute carrier family 25 member 53)
- SLC25A31 (solute carrier family 25 member 31)
- PANX1 (pannexin 1)
- SLC25A25 (solute carrier family 25 member 25)
- ANKH (ANKH inorganic pyrophosphate transport regulator)
- LRRC8A (leucine rich repeat containing 8 VRAC subunit A)
- SLC35B2 (solute carrier family 35 member B2)
- SLC25A52 (solute carrier family 25 member 52)
- SLC25A6 (solute carrier family 25 member 6)
- SLC25A42 (solute carrier family 25 member 42)
- SLC46A2 (solute carrier family 46 member 2)
- SLC25A5 (solute carrier family 25 member 5)
- SLC17A9 (solute carrier family 17 member 9)
- SLC25A24 (solute carrier family 25 member 24)
- SLC25A41 (solute carrier family 25 member 41)
- SLC25A23 (solute carrier family 25 member 23)
- SLC19A1 (solute carrier family 19 member 1)
- SLC35B3 (solute carrier family 35 member B3)
- SLC25A47 (solute carrier family 25 member 47)
- SLC25A17 (solute carrier family 25 member 17)
- SLC25A51 (solute carrier family 25 member 51)
- SLC25A4 (solute carrier family 25 member 4)
